# taste receptor binding

Organism: Homo sapiens
Source: Gene Ontology annotations
Aspect: molecular function
Evidence codes: IBA biological aspect of ancestor; IEA electronic annotation

Binding to a taste receptor.

Genes annotated directly (1):
- REEP2 (receptor accessory protein 2): enables, IBA; IEA

Identifier: GO:0031883
Parent terms: is a G protein-coupled receptor binding
